Organism: Canis lupus familiaris
Source: Gene Ontology annotations
Aspect: biological process
Evidence codes: IEA electronic annotation

Genes annotated directly: involved in, IEA (4):
PRSS59, PRSS61, PRSS37, PRSS58

Further genes annotated to more specific terms (38):
- ACVR1B (activin A receptor type 1B)
- AGO2 (argonaute RISC catalytic component 2)
- BNC1 (basonuclin zinc finger protein 1)
- CCDC87 (coiled-coil domain containing 87)
- CCR6 (C-C motif chemokine receptor 6)
- CDC25A (cell division cycle 25A)
- CDC25B (cell division cycle 25B)
- CDC25C (cell division cycle 25C)
- CFAP69 (cilia and flagella associated protein 69)
- CITED2 (Cbp/p300 interacting transactivator with Glu/Asp rich carboxy-terminal domain 2)
- DHX37 (DEAH-box helicase 37)
- ELSPBP1 (epididymal sperm binding protein 1)
- GLRA1 (glycine receptor alpha 1)
- INHBA (inhibin subunit beta A)
- INHBB (inhibin subunit beta B)
- IQCF1 (IQ motif containing F1)
- LHFPL2 (LHFPL tetraspan subfamily member 2)
- LOC100686099 (zinc finger protein 84)
- MAPK15 (mitogen-activated protein kinase 15)
- MEIOC (meiosis specific with coiled-coil domain)
- MEIOSIN (meiosis initiator)
- NPR2 (natriuretic peptide receptor 2)
- OOEP (oocyte expressed protein)
- PLA2G10 (phospholipase A2 group X)
- PRDM14 (PR/SET domain 14)
- RBM46 (RNA binding motif protein 46)
- SOX9 (SRY-box transcription factor 9)
- STRA8 (stimulated by retinoic acid 8)
- SYDE1 (synapse defective Rho GTPase homolog 1)
- TAC4 (tachykinin precursor 4)
- TACR1 (tachykinin receptor 1)
- TACR2 (tachykinin receptor 2)
- TACR3 (tachykinin receptor 3)
- TMPRSS12 (transmembrane serine protease 12)
- ZFPM2 (zinc finger protein, FOG family member 2)
- ZNF467 (zinc finger protein 467)
- ZP3 (zona pellucida glycoprotein 3)
- ZP4 (zona pellucida glycoprotein 4)

GO term: positive regulation of reproductive process
Any process that activates or increases the frequency, rate or extent of reproductive process.
Identifier: GO:2000243
Parent terms: is a positive regulation of biological process; is a regulation of reproductive process
Regulates: positively regulates reproductive process
Child terms with annotated genes: positive regulation of meiotic cell cycle (12); positive regulation of ovulation (2); positive regulation of oocyte maturation (1); positive regulation of trophoblast cell migration (3); positive regulation of flagellated sperm motility (8); positive regulation of sperm capacitation (2); positive regulation of meiotic chromosome separation (1); positive regulation of fertilization (4); positive regulation of gonad development (4); positive regulation of acrosome reaction (7); positive regulation of acrosomal vesicle exocytosis (1); positive regulation of antral ovarian follicle growth (1)
